microRNA set: membrane raft distribution (GO:0031580)
Species: Homo sapiens
Database: miEAA, GO Annotations indirect mature

microRNAs (1):
hsa-miR-20a-5p
